Set: PHCL(WBbt:0004362)
Species: Caenorhabditis elegans
Database: WormEnrichr library Anatomic Associations WormBase 2018
Set type: genes associated with an anatomical structure

Genes (15):
- unc-73 (CRAL-TRIO domain-containing protein;DH domain-containing protein;Rho guanine nucleotide exchange factor 26;Triple functional domain protein)
- plr-1 (putative E3 ubiquitin-protein ligase plr-1)
- eat-4 (Major facilitator superfamily (MFS) profile domain-containing protein;putative vesicular glutamate transporter eat-4)
- ida-1 (Receptor-type tyrosine-protein phosphatase-like ida-1)
- srab-12 (Serpentine Receptor, class AB (class A-like))
- flp-11 (SPLDEEDFAPESPLQ-amide)
- dkf-1 (Serine/threonine-protein kinase dkf-1)
- tmc-1 (Transmembrane channel-like protein 1)
- rcan-1 (Calcipressin-like protein)
- unc-9 (Innexin;Innexin unc-9)
- dop-1 (Dopamine receptor 1)
- ncr-1 (NPC intracellular cholesterol transporter 1 homolog 1)
- ceh-14 (LIM/homeobox protein ceh-14)
- ptl-1 (Microtubule-associated protein)
- mab-23 (DM domain-containing protein mab-23)
